cardiofaciocutaneous syndrome 3
Mus musculus, Alliance of Genome Resources disease annotations

A cardiofaciocutaneous syndrome that has material basis in heterozygous mutation in the MAP2K1 gene on chromosome 15q22.31.

Identifier: DOID:0111462
Synonyms: CFC3
Parent terms: is a autosomal dominant disease; is a cardiofaciocutaneous syndrome
Evidence codes: IEA electronic annotation

Associated genes (1):
- Map2k1 (mitogen-activated protein kinase kinase 1): implicated via orthology, IEA based on MAP2K1 (Hsa)
